# protein depropionylation (GO:0106230)

Organism: Mus musculus
Source: miEAA, GO Annotations indirect mature

microRNAs (12):
mmu-miR-138-5p mmu-miR-146b-5p mmu-miR-195a-5p mmu-miR-199a-5p mmu-miR-200a-3p mmu-miR-204-5p mmu-miR-217-5p mmu-miR-22-3p mmu-miR-29b-3p mmu-miR-34a-5p mmu-miR-7b-5p mmu-miR-9-5p
